# MP_EXCESSIVE_FOLDING_OF_VISCERAL_YOLK_SAC

Organism: Mus musculus
Source: MSigDB 2026.2.Mm, Mammalian Phenotype Ontology

the appearance of wrinkles or folds on the surface of the visceral yolk sac

Members (17):
- Arap3 (ArfGAP with RhoGAP domain, ankyrin repeat and PH domain 3)
- Tmod1 (tropomodulin 1)
- Tet1 (tet methylcytosine dioxygenase 1)
- Furin (furin, paired basic amino acid cleaving enzyme)
- Yap1 (yes-associated protein 1)
- Ccm2 (cerebral cavernous malformation 2)
- Gna13 (guanine nucleotide binding protein, alpha 13)
- Fgfr1 (fibroblast growth factor receptor 1)
- Prkar1a (protein kinase, cAMP dependent regulatory, type I, alpha)
- Hand1 (heart and neural crest derivatives expressed 1)
- Epb41l5 (erythrocyte membrane protein band 4.1 like 5)
- Tgfb1 (transforming growth factor, beta 1)
- Prdm15 (PR domain containing 15)
- Zfp568 (zinc finger protein 568)
- Nkx2-5 (NK2 homeobox 5)
- Tgfbr1 (transforming growth factor, beta receptor I)
- Rasa1 (RAS p21 protein activator 1)

Exact source: MP:0011205
